# LINC01269

Organism: Homo sapiens
Source: Enrichr library lncHUB lncRNA Co-Expression
Set type: genes whose expression correlates most with the named gene across public RNA-seq samples
Resource: https://amp.pharm.mssm.edu/lnchub/

Genes (100):
- A2ML1 (alpha-2-macroglobulin like 1)
- ACER1 (alkaline ceramidase 1)
- ALOX12 (arachidonate 12-lipoxygenase, 12S type)
- ANXA1 (annexin A1)
- C15orf62 (chromosome 15 open reading frame 62)
- C6orf132 (chromosome 6 open reading frame 132)
- CAPN14 (calpain 14)
- CERS3 (ceramide synthase 3)
- CIMAP2 (ciliary microtubule associated protein 2)
- CNFN (cornifelin)
- CRCT1 (cysteine rich C-terminal 1)
- CRNN (cornulin)
- CRYBG2 (crystallin beta-gamma domain containing 2)
- CSTA (cystatin A)
- CSTB (cystatin B)
- CXCR2 (C-X-C motif chemokine receptor 2)
- CYSRT1 (cysteine rich tail 1)
- DENND2C (DENN domain containing 2C)
- DSC2 (desmocollin 2)
- DSG3 (desmoglein 3)
- EMP1 (epithelial membrane protein 1)
- ENDOU (endonuclease, poly(U) specific)
- EPHA2 (EPH receptor A2)
- EPHX3 (epoxide hydrolase 3)
- EVPL (envoplakin)
- FAM25A (family with sequence similarity 25 member A)
- GBP6 (guanylate binding protein family member 6)
- GJB5 (gap junction protein beta 5)
- GLTP (glycolipid transfer protein)
- GRHL1 (grainyhead like transcription factor 1)
- GRHL3 (grainyhead like transcription factor 3)
- IL1RN (interleukin 1 receptor antagonist)
- IL36A (interleukin 36 alpha)
- IVL (involucrin)
- KLK13 (kallikrein related peptidase 13)
- KRT13 (keratin 13)
- KRT4 (keratin 4)
- KRT78 (keratin 78)
- LAD1 (ladinin 1)
- LYPD3 (LY6/PLAUR domain containing 3)
- MAB21L4 (mab-21 like 4)
- MAP3K9 (mitogen-activated protein kinase kinase kinase 9)
- MUC21 (mucin 21, cell surface associated)
- MXD1 (MAX dimerization protein 1)
- NCCRP1 (NCCRP1, F-box associated domain containing)
- NIBAN2 (niban apoptosis regulator 2)
- PGLYRP3 (peptidoglycan recognition protein 3)
- PITX1 (paired like homeodomain 1)
- PKP3 (plakophilin 3)
- PLEKHM1 (pleckstrin homology and RUN domain containing M1)
- PLEKHN1 (pleckstrin homology domain containing N1)
- PPL (periplakin)
- PRSS22 (serine protease 22)
- PRSS27 (serine protease 27)
- PTK6 (protein tyrosine kinase 6)
- RAB10 (RAB10, member RAS oncogene family)
- RAET1E (retinoic acid early transcript 1E)
- RAET1L (retinoic acid early transcript 1L)
- RHCG (Rh family C glycoprotein)
- RNASE7 (ribonuclease A family member 7)
- RNF222 (ring finger protein 222)
- RNF223 (ring finger protein 223)
- RNF225 (ring finger protein 225)
- S100A14 (S100 calcium binding protein A14)
- S100A16 (S100 calcium binding protein A16)
- SCEL (sciellin)
- SERPINB1 (serpin family B member 1)
- SERPINB10 (serpin family B member 10)
- SERPINB13 (serpin family B member 13)
- SERPINB2 (serpin family B member 2)
- SLC10A6 (solute carrier family 10 member 6)
- SLURP1 (secreted LY6/PLAUR domain containing 1)
- SPINK5 (serine peptidase inhibitor Kazal type 5)
- SPINK7 (serine peptidase inhibitor Kazal type 7)
- SPRR1A (small proline rich protein 1A)
- SPRR1B (small proline rich protein 1B)
- SPRR2A (small proline rich protein 2A)
- SPRR2B (small proline rich protein 2B)
- SPRR2D (small proline rich protein 2D)
- SPRR3 (small proline rich protein 3)
- SULT2B1 (sulfotransferase family 2B member 1)
- TGM1 (transglutaminase 1)
- TGM3 (transglutaminase 3)
- TGM5 (transglutaminase 5)
- TMEM154 (transmembrane protein 154)
- TMEM40 (transmembrane protein 40)
- TMOD3 (tropomodulin 3)
- TMPRSS11A (transmembrane serine protease 11A)
- TMPRSS11B (transmembrane serine protease 11B)
- TMPRSS11D (transmembrane serine protease 11D)
- TMPRSS11E (transmembrane serine protease 11E)
- TMPRSS11F (transmembrane serine protease 11F)
- TRIM16 (tripartite motif containing 16)
- TRIM29 (tripartite motif containing 29)
- TTC22 (tetratricopeptide repeat domain 22)
- TTC9 (tetratricopeptide repeat domain 9)
- VSIG10L (V-set and immunoglobulin domain containing 10 like)
- YOD1 (YOD1 deubiquitinase)
- ZNF185 (zinc finger protein 185 with LIM domain)
- ZNF750 (zinc finger protein 750)
